# LEUTX (leucine twenty homeobox)

Organism: Homo sapiens
Source: ChEA3 tissue library, lymphatic
Content: genes co-expressed with the factor in samples of this tissue

Co-expressed genes (300):
RP11-629O4.1, TGIF2LX, RP11-444C12.1, CYP1D1P, RPL17P12, EEF1A1P37, CCNB1IP1P2, OR4P4, OSTCP6, KB-1410C5.1, RP11-325K19.3, RP11-472G23.3, AC002486.3, RPL7AP23, AC019178.3, RP11-420L9.2, CTD-2533K21.3, TEX13A, PCNPP3, HOXD11, EBLN1, OTOL1, WNT3A, UBE2CP4, BRDTP1,
RP11-90E9.1, RP4-639J15.2, FABP5P10, ERHP2, TINAG, TFAP2D, RP11-241I20.4, AC111200.7, HDGFL1, ACTR3P3, TERF1P1, RP1-263J7.2, RP11-252I13.1, OR2V1, SUB1P3, TEX36, RPL23AP88, RP11-728L1.1, KRT18P9, AC073135.2, CTD-2538A21.1, SUMO1P4, CH17-140K24.5, RP11-548K12.10, RP3-507I15.1,
RP11-441A11.1, CYCSP39, RP11-395L14.13, NHP2P2, MAPK6P2, CACNG7, RP11-953B20.2, CIAO2AP2, AQP7P2, GXYLT1P2, ARHGAP42P3, CALM3, RP13-75G22.1, RPS4XP4, PACSIN1, NPIPA2, RP11-174O3.1, NPM1P13, LL0XNC01-221F2.2, GNAQP1, XAGE3, RPL36AP55, ANP32CP, COX20P1, GS1-388B5.6,
GS1-184P14.2, FABP5P12, KB-1090H4.2, RPSAP73, PCDHA8, CTD-2515C13.1, CLVS2, RP6-29D12.3, PLBD2, TRBJ1-2, DNM1P28, SFPQP1, SMIM43, LIN28AP2, UBE2NP1, GOLGA6L3P, RPL7L1P5, EIF3FP1, TPT1P13, FABP5P7, AC004920.2, RHOT1P3, RP11-137J7.3, YWHABP1, KRT72,
BCAR1P2, RP5-878I13.2, RP11-758I14.3, RPL17P37, RP11-681N23.1, RPL6P27, SLX9P1, RP11-3J10.7, OSTCP2, ATP6V1G3, NDUFA5P8, SETP7, AP001506.1, VN1R110P, RP11-492O8.1, CTD-2311A18.1, RP11-713H12.1, RP11-382N13.3, CX3CR1, RP13-140E4.1, LAMP3, RP3-399J4.2, FAM27E2, RP11-101E5.7, PSMD12P1,
NRARP, TMEM31, RP11-603B24.1, PPP1R11P2, CTC-295J13.3, GSTO3P, CEACAM1, CCDC169-SOHLH2, PTMS, RPL12P39, NAP1L1P1, RPL13AP5, RP11-293F5.8, NPM1P51, DGAT2L6, AC009065.1, RP11-426K3.1, HSPE1P21, RP11-466H18.1, SUCLA2P2, CEACAMP7, RPS24P13, CFAP53, AC092570.4, SPINK13,
MOCS1P1, RP4-580O19.2, RP11-564C24.1, HMGA1P1, ARMC10P1, HMGN2P10, TRBJ1-3, SNRPEP4, RP11-255I10.1, ABBA01000934.1, TEX28, SLC25A15P4, RP11-345K9.3, RP11-805F19.4, STATH, FCGR1CP, FTH1P15, RPL19P13, RP11-748H22.1, HSP90AB2P, COX6A1P2, RP11-468E2.6, HSP90B3P, RPL36AP53, CBX1P1,
AC007551.2, BCAR1P1, TRBJ1-4, SNRPFP1, RPL37P6, HNRNPA1P60, RAP1BP3, RP11-212D19.4, HSPB1P2, RP11-88I21.1, OR6C65, RP13-577H12.3, PFN1, HMGN1P30, RP11-142L4.3, HPSE, AC111155.1, AC108463.2, TET1P1, ATP5F1AP8, TBX1, NID1, TRBJ1-6, OR52E3P, MSANTD3-TMEFF1,
RP11-735A19.3, RP11-3K16.1, KRT18P19, SDC3, FKBP4P7, EIF2AP4, RP11-124D9.1, SSTR5, RP1-273G13.2, TSPAN18, ANXA2P3, RP11-388G3.1, PABPC1P2, RPS26P6, EHD2, TRBJ2-2P, GS1-304P7.1, RCN1P1, RHOQP2, LIPM, RP4-576H24.4, FBXL7, GNAI2, HERC2P7, TUBB2BP1,
OR52A5, TERF1P3, GABBR2, RP11-386G11.11, HMGN2P15, TULP3, RP11-510M2.7, TCF7L1, RP11-276H19.4, KRT74, RPL23AP26, PCOTH, MRPL50P2, RHBDF1P1, EIF4E2P2, HMGA1P6, AC004837.3, RP13-444K19.1, CACNG6, RPL24P7, CCT6P2, DASS-397D15.5, AC007618.3, RP11-671M22.4, CTC-429C10.7,
RP5-1014O16.1, SPANXB1, RWDD4P2, HNRNPA3P10, CYB5R3, SSX2B, HHIP, TTYH3, AC008746.10, GAPDHP33, RP11-281H11.2, RP11-85G20.2, RP11-66B24.3, SEPHS1P7, WSCD2, MBD3L4, RPL23P4, CHCHD4P4, RP11-573D15.1, NR2F2, RP11-20E23.1, RP11-27G13.5, SSR1P2, SCNN1B, RAP1BP1,
RP1-317E23.6, HSPE1P3, RPS3AP3, TRIM43B, RP11-318G8.1, RPS7P13, FUCA1P1, HMGB1P18, TRIM49, DMTN, RP11-182N22.7, RP11-359B20.5, OR1L8, SDR42E1P3, SETP12, MRRFP1, MTCO1P14, RP11-599J14.2, RP11-248E9.7, CDC25B, CDK5P1, RP11-403B2.10, RP11-436H11.1, RP11-1012A1.7, MFAP2
